lipoyl(octanoyl) transferase activity
Caenorhabditis elegans, Gene Ontology annotations

Catalysis of the reaction: L-lysyl-[protein] + octanoyl-[ACP] = H+ + holo-[ACP] + N6-octanoyl-L-lysyl-[protein].

Identifier: GO:0033819
Synonyms: lipoate/octanoate transferase activity; lipoyl (octanoyl)-acyl carrier protein:protein transferase activity; lipoyl (octanoyl)-acyl-carrier-protein-protein N-lipoyltransferase activity; octanoyl-acyl carrier protein-protein N-octanoyltransferase activity; octanoyl-acyl-carrier-protein-protein N-octanoyltransferase activity; octanoyl-acyl-carrier-protein:protein N-octanoyltransferase activity
Parent terms: is a acyltransferase activity, transferring groups other than amino-acyl groups; is a catalytic activity, acting on a protein
Aspect: molecular function
Evidence codes: IBA biological aspect of ancestor; IEA electronic annotation

Genes annotated directly (1):
- lpl-1 (Octanoyl-): enables, IEA; IBA
